Organism: Homo sapiens
Source: miEAA, NPInter mature

microRNAs (60):
- hsa-miR-142-3p
- hsa-miR-3164
- hsa-miR-373-3p
- hsa-miR-221-3p
- hsa-miR-522-3p
- hsa-miR-34a-3p
- hsa-miR-495-3p
- hsa-miR-135b-3p
- hsa-miR-1-3p
- hsa-miR-29a-3p
- hsa-miR-203a-3p
- hsa-miR-145-3p
- hsa-miR-616-3p
- hsa-miR-149-3p
- hsa-miR-654-3p
- hsa-miR-548x-3p
- hsa-miR-183-3p
- hsa-miR-7-2-3p
- hsa-miR-187-3p
- hsa-miR-582-3p
- hsa-miR-3128
- hsa-miR-206
- hsa-miR-1224-3p
- hsa-miR-4284
- hsa-miR-7-1-3p
- hsa-miR-24-2-5p
- hsa-miR-657
- hsa-miR-4282
- hsa-miR-5195-3p
- hsa-miR-128-3p
- hsa-miR-569
- hsa-miR-362-3p
- hsa-miR-340-3p
- hsa-miR-548v
- hsa-miR-890
- hsa-miR-548c-3p
- hsa-miR-135a-5p
- hsa-miR-329-3p
- hsa-miR-4276
- hsa-miR-548s
- hsa-miR-29b-2-5p
- hsa-miR-1179
- hsa-miR-656-3p
- hsa-miR-548d-3p
- hsa-miR-136-3p
- hsa-miR-4306
- hsa-miR-888-3p
- hsa-miR-1207-3p
- hsa-miR-613
- hsa-miR-410-3p
- hsa-miR-125a-3p
- hsa-miR-224-3p
- hsa-miR-182-3p
- hsa-miR-3125
- hsa-miR-4644
- hsa-miR-1257
- hsa-miR-761
- hsa-miR-185-3p
- hsa-miR-144-3p
- hsa-miR-940

microRNA set: NET1
